Metabolic epileptic disorders
Homo sapiens, Harmonizome dataset WikiPathways Pathways 2024

Link: https://www.wikipathways.org/pathways/WP5355.html
Set type: pathway
Association: protein-pathway associations from curated pathways
Measurement: association by literature curation

Genes (92):
- AADAT (aminoadipate aminotransferase)
- AASS (aminoadipate-semialdehyde synthase)
- ACAT1 (acetyl-CoA acetyltransferase 1)
- ACO1 (aconitase 1)
- ALDH7A1 (aldehyde dehydrogenase 7 family member A1)
- ALDOA (aldolase, fructose-bisphosphate A)
- ALDOB (aldolase, fructose-bisphosphate B)
- ALDOC (aldolase, fructose-bisphosphate C)
- AMT (aminomethyltransferase)
- ARG1 (arginase 1)
- ASL (argininosuccinate lyase)
- ASS1 (argininosuccinate synthase 1)
- BTD (biotinidase)
- CBS (cystathionine beta-synthase)
- CDO1 (cysteine dioxygenase type 1)
- CPS1 (carbamoyl-phosphate synthase 1)
- CTH (cystathionine gamma-lyase)
- DHTKD1 (dehydrogenase E1 and transketolase domain containing 1)
- DLAT (dihydrolipoamide S-acetyltransferase)
- DLD (dihydrolipoamide dehydrogenase)
- ECHS1 (enoyl-CoA hydratase, short chain 1)
- ENO1 (enolase 1)
- ENO2 (enolase 2)
- ENO3 (enolase 3)
- ETHE1 (ETHE1 persulfide dioxygenase)
- FBP1 (fructose-bisphosphatase 1)
- FBP2 (fructose-bisphosphatase 2)
- G6PC1 (glucose-6-phosphatase catalytic subunit 1)
- GAMT (guanidinoacetate N-methyltransferase)
- GAPDH (glyceraldehyde-3-phosphate dehydrogenase)
- GATM (glycine amidinotransferase)
- GCDH (glutaryl-CoA dehydrogenase)
- GCK (glucokinase)
- GLDC (glycine decarboxylase)
- GLS2 (glutaminase 2)
- GLUD1 (glutamate dehydrogenase 1)
- GOT1 (glutamic-oxaloacetic transaminase 1)
- GOT2 (glutamic-oxaloacetic transaminase 2)
- GPHN (gephyrin)
- GPI (glucose-6-phosphate isomerase)
- GPT (glutamic--pyruvic transaminase)
- HADH (hydroxyacyl-CoA dehydrogenase)
- HK1 (hexokinase 1)
- HK2 (hexokinase 2)
- HK3 (hexokinase 3)
- HLCS (holocarboxylase synthetase)
- LDHA (lactate dehydrogenase A)
- LDHAL6B (lactate dehydrogenase A like 6B)
- LDHB (lactate dehydrogenase B)
- LDHC (lactate dehydrogenase C)
- LOC102724560 (cystathionine beta-synthase like)
- MDH1 (malate dehydrogenase 1)
- MDH2 (malate dehydrogenase 2)
- MOCS1 (molybdenum cofactor synthesis 1)
- MOCS2 (molybdenum cofactor synthesis 2)
- MOCS3 (molybdenum cofactor synthesis 3)
- MPC1 (mitochondrial pyruvate carrier 1)
- MPC2 (mitochondrial pyruvate carrier 2)
- OTC (ornithine transcarbamylase)
- PC (pyruvate carboxylase)
- PCK1 (phosphoenolpyruvate carboxykinase 1)
- PDHA1 (pyruvate dehydrogenase E1 subunit alpha 1)
- PFKL (phosphofructokinase, liver type)
- PFKM (phosphofructokinase, muscle)
- PFKP (phosphofructokinase, platelet)
- PGAM1 (phosphoglycerate mutase 1)
- PGAM2 (phosphoglycerate mutase 2)
- PGK1 (phosphoglycerate kinase 1)
- PGK2 (phosphoglycerate kinase 2)
- PHGDH (phosphoglycerate dehydrogenase)
- PKLR (pyruvate kinase L/R)
- PKM (pyruvate kinase M1/2)
- PSAT1 (phosphoserine aminotransferase 1)
- PSPH (phosphoserine phosphatase)
- SFXN1 (sideroflexin 1)
- SHMT1 (serine hydroxymethyltransferase 1)
- SHMT2 (serine hydroxymethyltransferase 2)
- SLC1A5 (solute carrier family 1 member 5)
- SLC25A1 (solute carrier family 25 member 1)
- SLC25A15 (solute carrier family 25 member 15)
- SLC25A5 (solute carrier family 25 member 5)
- SLC2A1 (solute carrier family 2 member 1)
- SLC2A2 (solute carrier family 2 member 2)
- SLC2A3 (solute carrier family 2 member 3)
- SLC2A4 (solute carrier family 2 member 4)
- SLC2A5 (solute carrier family 2 member 5)
- SLC7A2 (solute carrier family 7 member 2)
- SPCS1 (signal peptidase complex subunit 1)
- SQOR (sulfide quinone oxidoreductase)
- SUOX (sulfite oxidase)
- TPI1 (triosephosphate isomerase 1)
- XDH (xanthine dehydrogenase)
